Organism: Schizosaccharomyces pombe
Source: PomBase single-locus phenotype annotations

Genes whose perturbation gives this phenotype (2):
- scs7 (sphingolipid alpha-hydroxylase): scs7delta (deletion, Substance quantification) PMID:20388730
- sur2 (sphingosine hydroxylase/sphingolipid delta-4 desaturase Sur2): sur2delta (deletion, Substance quantification) PMID:20388730

Phenotype: decreased cellular mannosylinositol phosphorylceramide level
A cell phenotype in which the amount of annosylinositol phosphorylceramide measured in a cell is lower than normal when the cell is in the vegetative growth phase of the life cycle.
Identifier: FYPO:0008261
Parent terms: is a decreased level of substance in cell during vegetative growth
